Gene set: msn
Organism: Homo sapiens
Source: Harmonizome dataset GeneRIF Biological Term Annotations
Set type: biological term
Association: gene-biological term associations from literature-supported statements describing functions of genes
Measurement: association by literature curation
moesin. Moesin (for membrane-organizing extension spike protein) is a member of the ERM family which includes ezrin and radixin. ERM proteins appear to function as cross-linkers between plasma membranes and actin-based cytoskeletons. Moesin is localized to filopodia and other membranous protrusions that are important for cell-cell recognition and signaling and for cell movement. [provided by RefSeq, Jul 2008] (NCBI Entrez Gene Database, 4478)

Genes (2):
ALAS2, MSN
